Organism: Saccharomyces cerevisiae S288C
Source: Gene Ontology annotations
Aspect: molecular function
Evidence codes: IBA biological aspect of ancestor

Genes annotated directly (1):
- DGK1: enables, IBA

Further genes annotated to more specific terms (10):
- ARG82 (inositol polyphosphate multikinase)
- FAB1 (1-phosphatidylinositol-3-phosphate 5-kinase)
- LSB6 (1-phosphatidylinositol 4-kinase LSB6)
- STT4 (1-phosphatidylinositol 4-kinase STT4)
- PIK1 (1-phosphatidylinositol 4-kinase)
- LCB4
- LCB5
- TOR2
- MSS4 (1-phosphatidylinositol-4-phosphate 5-kinase)
- VPS34 (phosphatidylinositol 3-kinase VPS34)

GO term: lipid kinase activity
Catalysis of the phosphorylation of a simple or complex lipid.
Identifier: GO:0001727
Parent terms: is a kinase activity
Child terms with annotated genes: ATP-dependent diacylglycerol kinase activity (1); sphingosine kinase activity (2); phosphatidylinositol kinase activity (8); CTP-dependent diacylglycerol kinase activity (1)
